Organism: Mus musculus
Source: Mouse Genome Informatics, Mammalian Phenotype annotations of single-gene genotypes

Genes whose perturbation gives this phenotype (1):
- Spag17 (sperm associated antigen 17): Spag17<tm1b(KOMP)Wtsi>/Spag17<tm1b(KOMP)Wtsi> PMID:29690537

Phenotype: abnormal intramanchette transport
anomaly in the movement of vesicles and protein complexes carried out by molecular motors, kinesins and dynein, along the microtubule tracks within the manchette and by myosin along actin filaments
Identifier: MP:0031387
Synonyms: abnormal IMT
Parent terms: is a abnormal spermiogenesis
